# SNL1

Organism: Saccharomyces cerevisiae
Source: YeastEnrichr library PPI Hubs BioGRID 2018
Set type: interaction partners of the named gene

Genes (98):
RPL8A, RPL16B, YHR140W, SAT4, RPL17A, RPS9A, DHH1, RPS6B, ORC1, RPL16A, CHS7, ELO1, RPS18B, MAL11, PHO84, RPS26A, VAM6, SUR2, VPS73, RPL12B, YCK2, GAS3, RPS18A, AVT4, RPL24A,
RPL18B, TAF4, RPL12A, RPL21A, RPL25, WBP1, CBC2, NAB2, OLE1, MMP1, TPK2, RPL28, COS8, CSG2, RPL34A, RPS13, RPL11A, RPL9A, SGE1, ERG25, RPL5, TNA1, LAC1, SSB1, RPL4A,
COS4, TOM1, RPS5, BFR1, NSG1, RPL13A, RPS7A, BSD2, HMG1, CCR4, MPT5, SAC1, GPI8, POM34, NRD1, YPC1, SPC1, YPL264C, SAM3, RPL15A, POM33, CAN1, CBK1, GPI2, RPL2A,
RPL20A, SPB4, RPL3, FET3, YHL042W, SSB2, RPS6A, ERV41, RPL6A, RPL8B, TPO1, RPS20, RPS7B, RPL18A, GIS2, SSH1, EMP24, UIP3, RPL20B, RPS3, SSA1, AGP1, RPL7A
